Drug targets in DrugBank (Homo sapiens), drug, status and target genes

Omacetaxine mepesuccinate (approved): RPL3
PUROMYCIN AMINONUCLEOSIDE-5'-MONOPHOSPHATE (experimental): RPL37
Virginiamycin S1 (experimental): RPL37
Tigapotide (status not stated): RPSA
Radezolid (status not stated): RRBP1
Gallium maltolate (status not stated): RRM1, RRM2
Hydroxyurea (approved): RRM1, RRM2
Imexon (status not stated): RRM1, RRM2
Nelarabine (approved): RRM1, LIG1, PRIM1, POLA1
Tezacitabine (status not stated): RRM1, RRM2
GTI 2040 (status not stated): RRM2
Gemcitabine elaidate (status not stated): RRM2
LY-2334737 (status not stated): RRM2
Triapine (status not stated): RRM2
Clofarabine (approved): RRM2B, RRM1, POLA1, RRM2
Didox (status not stated): RRM2B, RRM1, RRM2
2-[(2,4-DICHLOROBENZOYL)AMINO]-5-(PYRIMIDIN-2-YLOXY)BENZOIC ACID (experimental): RXRA, PPARG, NCOA2
2-chloro-5-nitro-N-phenylbenzamide (experimental): RXRA, PPARG, NCOA2
3,20-Pregnanedione (experimental): RXRA, NR1I3, NCOA1, AKR1D1
Acitretin (approved): RXRA, RXRG, RXRB, RARG, RARA, RARB, STAT3, RBP1
Adapalene (approved): RXRA, RXRG, RXRB, RARG, RARA, RARB, JUN, GOT1, TLR2
Bexarotene (approved): RXRA, RXRG, RXRB
Bezafibrate (approved): RXRA, NR1I2, PPARG, RXRG, RXRB, PPARA, PPARD
Doconexent (approved): RXRA, PPARG, RXRG, RXRB, PPARA, SREBF1, MYC, PTGS2, PTGS1
Etodolac (approved): RXRA, PTGS2, PTGS1
Etretinate (withdrawn): RXRA, RXRG, RXRB, RARG, RARA, RARB
Rosiglitazone (approved): RXRA, PPARG, RXRG, RXRB, ACSL4, PPARA, PPARD
Tributyltin (experimental): RXRA, NCOA2
LG-100268 (experimental): RXRB, RARA
Tazarotene (approved): RXRB, RARG, RARA, RARB
VTP-194204 (status not stated): RXRG
Dantrolene (approved): RYR1
Amlexanox (approved, withdrawn): S100A13, FGF1, S100A12, HSP90AA1, IL3
Calcium chloride (approved): S100A13
Olopatadine (approved): S100A13, HRH2, S100A1, S100A12, S100B, HRH3, S100A2, HRH1
Paquinimod (status not stated): S100A9
Tasquinimod (status not stated): S100A9
(Z)-2-[2-(4-methylpiperazin-1-yl)benzyl]diazenecarbothioamide (experimental): S100B
2-[(5-hex-1-yn-1-ylfuran-2-yl)carbonyl]-N-methylhydrazinecarbothioamide (experimental): S100B
N-Formylmethionine (experimental): S100G, HLA-B, COX6C, RABGGTB, RABGGTA, COX6B1, CLPP, S100B, MT-CO3, MT-ND1, B2M, MT-CO2, SERPINC1, MT-ND3, RNASE1, COX7B, MT-CO1, COX4I1, COX5B, COX7C, COX5A, COX6A2, COX7A1, UBC, COX8A
